Gene list: female reproductive gland
Species: Homo sapiens
Database: Harmonizome dataset TISSUES Text-mining Tissue Protein Expression Evidence Scores
Set type: tissue
Association: protein-tissue associations from automated text-mining of biomedical literature
Measurement: association by text-mining

Genes (1646):
ESR1, ERBB2, BRCA1, PGR, BRCA2, TP53, GNRH1, EGFR, HSD3B1, IGF1, FSHR, AMH, AKT1, CCND1, AR, ESR2, INS, SRY, PRL, STAR, CDH1, SHBG, CASP3, INHA, BAX,
LHCGR, CSN2, CSN1S1, GDF9, PTEN, CYP19A1, ERBB3, TGFB1, HRAS, KRT5, NR5A1, DHFR, LALBA, MUC1, PGF, PRLR, FOXL2, SRC, INSL3, DMRT1, IGFBP3, CTSD, PCNA, CDKN1A, CD44,
PARP1, BMP15, HSD17B1P1, FST, MMP2, FN1, MMP9, MTOR, IGF1R, TF, SOX9, ABCB1, PLAU, PTGS2, CDK2, ADCY2, HSD17B6, PIP, BIRC5, CYP1A1, GSTA1, AHR, CYP1B1, ERBB4, GSTA2,
JUN, AFP, GSTA3, ALB, GSTA4, ALPG, ALPP, PIK3CA, ALPL, INSR, STAT3, VEGFA, AREG, PLG, CDK4, ANXA5, NR0B1, BCL2L1, ABCG2, CYP17A1, LEP, POMC, CD24, WT1, RAD51,
CASP8, PIWIL1, SOD2, TPM3, ATM, KRT7, CDKN2A, RB1, CHEK2, MDM2, GPX1, CAT, CASP9, TNF, IGFBP2, CCNB1, GPX4, BCL2, PTHLH, TOP1, GPX5, HSP90AA1, FGF2, ZP3, STAT5A,
MAGEA3, APRT, KRT14, IGF2, BARD1, STRA8, CALM2, FOS, HSD17B1, CALM1, CALM3, EIF3A, NOTCH1, RASSF1, MSH6, FASLG, IGFBP5, PALB2, GJA1, IRS1, CDKN1B, GNRHR, CDH2, HIF1A, HSPA4,
GLB1, SMUG1, LTF, FGF1, DNTT, AKR1B1, FASN, CCND2, KRT8, TNFSF10, H3-3B, H3-3A, KRT20, HPRT1, HDAC9, MAGEA4, H3-7, KRAS, AMHR2, GATA4, DAZL, DNAH8, GHR, CYP11A1, CDK1,
ODC1, AKR1C1, TSPO, NR3C1, MAGEA1, DECR1, SULT2A1, GPER1, TYMS, TOP2A, IGFBP1, TIMP1, JAK2, IGHV3-30, ZHX2, ACTG1, ACP3, RNASEH2A, TERT, KLK3, H2AX, ACTB, CASP7, KITLG, MYC,
NMU, MAGEC1, STS, TFF1, SLC2A1, SMAD2, MLH1, MGAT5, NRAS, GSTP1, TIMP2, MSH2, PLAT, IL1B, SCARB1, RAC1, CSH1, LDHC, RAC3, CAV1, MKI67, CSH2, CYP2B6, PPARG, GAPDH,
HSD17B3, SULT1E1, FOXA1, G6PD, DNMT3B, ARSH, HEATR6, RAD51C, SST, CTNNB1, NR5A2, GH1, ADGRL1, MAPK3, VDR, H1-6, XIAP, EREG, FURIN, CREB1, CBARP, FGFR2, RPS6KB1, ZP4, ERCC2,
FLT1, DNMT1, GRB7, PRM1, CLU, CD34, NME2, MMP14, HBA2, TSPY1, GRB2, IL6, MET, PPIG, CD4, HBA1, TGFB2, CDC42, PDPN, MFGE8, EZH2, CTAG2, OXTR, ZFY, TUBA1A,
ZP2, CXCL12, CTSB, LDLR, NME1-NME2, CTCFL, SLC5A5, MIB1, NANOG, BECN1, MIR21, CD79A, SEBOX, ERCC1, LEPR, ZEB1, FHIT, FIGLA, PRKDC, ACE, F2, TSPY3, EPCAM, TSPY10, HAS2,
IFI30, HDAC1, CREM, ITGA2, PTPN11, CHRFAM7A, IL1A, ETV4, TXN, NOBOX, KRT18, GREB1, SSX1, F8, MMP1, EMSY, SPAM1, PTK6, DIRAS3, ABCC1, TSHR, POR, BCL2L11, PXN, HSD11B2,
RBP1, AKT2, IGF2R, HPGDS, SMAD4, PRKN, ADCYAP1, KRT19, HLA-A, STAT5B, EIF4E, MMP11, SFN, BMP6, SMAD3, CA9, CD46, GHRH, EIF2AK3, FSHB, ZP1, ENO2, CCNE1, MGAM, OCLN,
DAZ2, PTPA, SCGB2A2, LPL, DAZ1, CTSL, WWOX, POU5F1, SDC1, SERPINB1, TNS1, FGFR1, KDR, PAEP, SPP1, AKR1C3, FTH1, GSR, BAGE2, SSX4, SSX4B, ACR, CDK6, RSPO1, XRCC1,
TFRC, BRMS1, MNX1, PLEK, RARS1, DDX4, BRMS1L, CLDN11, GRP, HSD17B2, LDHA, VEGFC, VWF, TNP2, BTC, NPS, TGFBR2, LOX, CALCA, GATA3, FTL, YBX1, STK11, GSTM2, CTTN,
HNF4A, CALB2, NR6A1, FOXP2, LGALS4, CHEK1, NGF, TJP1, TYMP, CDC25A, LGALS3, PLA2G1B, PTH, GNRH2, MMP7, ZNF217, POU5F1B, SP1, PAK1, GADD45A, STAT1, MMP3, CLDN3, FDX1, DHH,
RXFP2, MTA1, TGFB3, FGF9, EIF4EBP1, FGF4, TBX1, TNC, SYP, TYRO3, PTPN12, SPAG9, RET, ABCC3, ZBTB16, VCL, PGRMC1, CXCR4, TNFAIP6, NANOS2, CFTR, MAPK8, CTCF, SYCP3, BMP4,
ADRB2, GHRL, KLK10, ESRRA, KISS1R, SPA17, CSN3, SCD, VIP, XAGE1B, CD55, LGALS7, CCNA1, TNP1, DICER1, SKP2, H2AC18, H2AC19, RHO, OPRM1, FRY, XRCC3, IL2, HMGCR, FUT4,
CDC25C, SERPINE1, NQO1, RARA, H4C3, H4C2, H4C1, H4C6, H4C5, H4C4, H4C12, H4C11, H4C9, H4C8, H4C15, PRKAR2B, H4C14, CNTN5, H4C13, H4C16, IGFBP4, H2AC20, PELP1, RPS6, PRAME,
KISS1, PTGFR, HBEGF, FOLR1, NPY, GDNF, PHB1, TWIST1, CXCL8, EDN1, LYZ, PTPRD, NOTCH4, AMFR, SYCP1, KNG1, BSG, LIF, FOXM1, ID1, PLK1, S100A7, PIWIL2, NFKBIA, CSK,
SNCG, REN, CTSS, MBTPS1, STC1, PTGER4, DIABLO, MAPK14, KLK6, SLC35A1, CHKA, TGFBR1, WNT5A, UBE2H, IDH2, CD9, TEX101, COLQ, TIMP3, CD86, FSCN1, HLA-B, NANOS3, MAGEA10, GART,
SOX2, TSPAN16, HSD3B2, RALA, TRPC6, FOSL1, PAPPA, CHGA, CD6, TRH, TFAP2A, M6PR, SSTR2, PTPN3, NOS3, CDX2, B4GALT6, EGR1, RARB, CEACAM6, KCNQ1, ADAM2, PPARA, CLDN4, MIR10B,
AURKA, LPO, PTGS1, ZFPM2, GRPR, HGF, ANK1, ETS1, CCND3, EDNRA, SDC2, SRD5A2, GUSB, MAPT, PPP3R1, NRG1, BMI1, NCOA2, MCM8, FGF7, COMT, SLC2A12, MIXL1, AMBP, MX1,
ELF5, BRDT, APOD, DDX19B, THBS1, CALR, EPHA2, CRYZ, ILK, ERVW-1, TBX3, MCRIP2, CLGN, UIMC1, CARD17P, TBP, F3, CASP6, NKX2-1, ELAVL1, DDIT3, NCOA1, CYP26B1, GSK3B, ACACA,
ITGB3, SFRP1, INHBB, BUB1B, HPSE, HSD11B1, APOA1, CD68, CHRM2, BIRC2, LARS1, IRS2, PGK2, INHBA, PDHA2, CEBPD, PHB2, TAC1, CSF1R, MAPK1, GNAS, CYP1A2, NCAM1, MAGED2, PPM1D,
TAP1, CD36, NCOR1, EEF2, ADAMTS1, BMPR2, MAP4, RAD50, SLC2A8, ACVR1B, TSG101, PRM2, NUCLEOLIN, DPAGT1, LGALS1, TPM1, SOHLH1, AKR1C2, LPA, TFAP2C, KLK5, PKM, PDGFRB, MUC2, LIPE,
CCAR2, NECTIN1, PNOC, TNFRSF1A, NECTIN2, SCARB2, ICAM1, CYTL1, GAGE12I, PTER, HSF1, AKT3, KCNE1, OSBP, BCAR3, EZR, NR4A1, HMGA1, TRPC3, TG, FABP3, PROM1, CEL, MLANA, GAGE1,
ALK, THRA, S100A4, XRCC6, ERCC4, SPARC, AURKB, PAX8, MIR221, BMPR1B, NCOA3, SIRT1, TSSK2, SLC35A2, MYB, UGT1A1, CSF2, AKR1C4, HSPA2, BMP2, ACVR2A, SELE, LATS1, CLDN7, CYB5A,
MMP13, PDGFB, CCN5, FOLR2, EPPIN, DSPP, GLI1, CYP26A1, HSP90B1, CEACAM1, DPYD, KLF10, PGK1, B2M, P4HB, PTPN1, EEF1A1, FANCD2, ABCC2, ECE1, CREBBP, AMD1, BCAR1, KCNQ2, FADD,
HMGA2, FGFR4, GOT2, NPC1, MECOM, CRH, SOX3, GNA11, CANX, TLR4, PKN1, MACROH2A1, SPO11, GSN, HSPA8, RBMY1A1, UGCG, WNT3A, HIC1, GSTM1, PRDX5, BMP7, SPDEF, CCNA2, PIDD1,
TOX3, ADAM17, TRIM25, DNM2, CATSPER1, AGR2, DACH1, AIFM1, APAF1, RRAS, ID4, APOE, AZGP1, SOHLH2, CD59, LHB, CCN2, PAGR1, HK1, SERPINC1, H2BC1, SREBF1, DNMT3A, CYP51A1, DBT,
OPRL1, PRRC2A, MRE11, PTTG1, GFRA1, MGMT, WNT1, YY1, BRIP1, NEK2, AXL, SEM1, TESK1, ZEB2, ITGA6, DAB2, SALL4, SULT1A1, RXFP1, PEBP1, GNA15, GHSR, WNT2, NF1, GATA6,
DNMT3L, MUC4, JAG1, NXF2B, NXF2, MCM7, MMP10, BIRC3, PTCH1, NLRP5, SERPINB6, MSLN, XBP1, MSN, IFNA1, SOX8, CST4, CEBPB, PMS2, PLIN2, SMARCA4, IGFBP6, PER2, KLF4, TICAM2,
MVK, COL18A1, HPR, RCC1, SSTR1, PRNP, GCG, CTNND1, HSPD1, SORD, SKP1, MGAT1, CT45A1, FOXO1, GP9, SELENOS, ZNF703, TSGA10, CCL2, SUCLG2, IARS1, MTDH, SCP2, ACHE, CCN1,
NID1, ADGRL3, PTGDS, SCN10A, RELA, WFDC2, NTS, RHCG, VLDLR, H2BC26, MAP2, ACD, H2BC18, PEX2, H2BC9, H2AB1, H2AB2, ARID1A, CISH, DDX25, H2BC5, CNR1, CYP21A2, NFIB, FOXO3,
ANXA2, MAP2K1, MGAT4C, PLD2, GPX3, XRCC2, SCGB1D2, NME1, RPS14, UGT1A9, ANGPT2, MAP3K1, EEF1A1P6, H2BC7, H2BC4, KLK1, JAK1, CBL, USF2, UGT1A4, HDAC6, PTGES, SRD5A1, CLDN1, MUC5B,
DPH1, UGT1A5, GREM1, COASY, MTA3, CHRM3, NR2F2, C1QBP, CCNE2, TOP3A, SNAI1, UGT1A8, ITGB1, SERPINA6, CTRL, ANGPT1, CHPF, CYP3A4, DNAJB6, GPAT4, CDKN1C, DDX47, GRN, SLC16A3, UGT1A3,
BAG1, TK1, PPP1CC, LAP3, HOXA5, CYP27B1, AVP, PDE3A, TSKS, PSMC6, EPO, IFT122, CASP2, VIPR1, FYN, CSF1, USP9Y, TRPV1, IDH1, ENPP2, UGT1A10, DBI, CARM1, CDC25B, CD82,
TPO, GPI, USP26, STMN1, RAD52, SRSF1, PLK4, PEX14, MUCL1, ANXA1, ODF1, ZAR1, KDM1A, MOGS, CP, THOP1, NT5E, KCNA5, ADIPOR1, JUP, FOLH1, H2AC8, H2AC4, HPGD, USF1,
DHRS9, SCGB1D1, CUL1, FMR1, ACRV1, SELP, LUZP4, KHDRBS1, H2AJ, INPP4B, HDAC2, PLAUR, PABPC1, ITGB4, TLR2, PTN, SAFB, COPS5, BCAS1, SHH, MAGEA12, CPEB1, H2AC17, DES, MUC16,
HDAC3, ARRB1, H2AZ2, H2AC11, RPS27A, MAEL, CYP11B1, RAD51B, XPC, ATF4, HLA-C, SLC16A4, CYP2D7, CXCL1, AKAP4, ANPEP, CFLAR, ENO1, UGT1A7, CCN6, PTS, ID2, UBC, TRERF1, RAC2,
NDRG1, MAGEC2, ETV5, H2AC14, H2AC7, MAPK9, H2AC12, MIR17, TSSK6, PPP1CA, WWP1, CRABP2, SULF1, MACROH2A2, TYR, NOTCH2, TAF7L, PDPK1, CYP2D6, NRIP1, CDY1B, MIR222, ADIPOR2, CASR, ADAMTS2,
SYK, NHERF1, IRF1, PHGDH, INSL6, ETS2, HOXA10, NASP, BMPR1A, GDF3, LONP1, ST14, EDNRB, ELF3, GRB14, CSNK2B, NOTCH2NLA, NPPA, FBXW7, DDX53, ALCAM, OXT, THY1, CYP11B2, PIN1,
DVL1, PLA2G4A, YES1, EEF1A2, ANTXR1, SPHK1, JUND, RAD21, VCAN, MUC6, AGO2, FEN1, ZKSCAN7, UBB, KMT2A, BGLAP, FGF3, PER1, B4GALNT1, SSX5, NPR1, SELPLG, KLK14, SSTR5, CDH13,
CTAGE1, CDH5, PRND, PFN1, OVGP1, ISYNA1, HP, TTR, EIF2S1, CDIPT, CCR5, CSAG3, CSAG2, SHMT1, ABCA1, NOG, ZNF135, DYRK1A, NDUFAB1, NOTCH3, WDR20, DDX3Y, SERPINB3, SLC39A6, FUT2,
EPOR, TGM2, DNASE1, GUCY2C, ADAM12, PYGM, AKAP3, HOXB13, TACC1, GGT1, MDK, TNFRSF11B, HORMAD1, MPIG6B, HNMT, WNT10B, UBE2B, HNRNPC, PDGFRA, MDH1, OAZ1, KLHL2, SREBF2, ZFYVE9, RPL19,
FUT3, DCN, PDCD4, MC1R, RUNX2, SERPINA5, APOB, FGF8, REL, LRP5, CIB1, AQP7, CUL4A, COPE, HMGB2, IFNB1, LRPAP1, GNAQ, AGTR1, SMPD1, FSCN3, RACK1, TSN, SLCO1B3, PBK,
CRK, PDZD4, MDH2, MARS1, DLX4, TENM4, MGP, EPHX1, ASXL1, SSX3, AGT, MIER1, LIG4, FGFR3, MC2R, GDF15, HNF1B, HPX, KAT2B, LDHB, SERPINB5, ARNT, ASNS, MCM2, GPC3,
MAGEB2, LYVE1, APP, LIG1, SCGB3A1, S100P, SMAD5, ST6GAL1, ABCB11, CTSA, UBE2D2, LHX9, KLK13, MMP19, RDX, ARF6, HS3ST1, FUT8, CYTIP, SLC25A17, APOBEC3B, TSC2, KAT5, PYGL, ZNF350,
TES, FGD1, TFPI, NLE1, SMAD7, LIG3, AXIN2, ENGASE, NBPF10, ABCC11, DNAH9, AFDN, CHMP2A, CTSC, PYGB, CYP2E1, SOCS3, GJB2, XRCC5, GPR3, DDR1, MPO, KCNQ4, FKBP4, RXRA,
ADRB3, ACLY, LPAR2, CSF3, CASP10, TRAF4, SUZ12, ADCY10, DBH, PTDSS2, MMUT, SNORA29, RERG, SERPINA4, FGF10, LRP6, ATF3, GHRHR, CIMAP1A, INSIG1, ROS1, DMRT2, TEX14, SFRP2, MAMLD1,
TNFRSF14, UBE2C, TBX2, MTA2, THRSP, PTMS, PTDSS1, CLDN6, ESPN, CTAG1B, SULF2, KCNH2, NFIC, CDK7, ITGB8, NPM1, SMARCE1, FCGR1A, MIR210, CRP, ZNF77, CILK1, RASA1, DRD3, NAT1,
RECK, ARHGAP1, PTPN13, EIF5A, APPL1, CALCR, SARS1, ST3GAL1, ALDH1A1, NF2, BICD1, DROSHA, MARK2, GFAP, BCL2L2, HSFY1, HSFY2, PFKFB3, PKLR, HMOX1, RRAS2, CABYR, SPAG4, TPD52, PDYN,
OPCML, ATG7, HOXA1, CDC6, LY6K, ATRX, CIRBP, FSCN2, NRG3, NFIX, CAST, OLR1, ADM, NGFR, MTHFR, WEE1, GOT1, CATSPER2, GSTM3, FBXO17, RBBP8, ITGB6, ACKR1, AXIN1, GOLPH3,
GAL, UBE2A, MYBL1, PPP2CA, TENM2, THBD, SPATA4, GAB2, ATP2C2, FUT6, E2F4, EDN2, AMPH, VIM, UBE2S, TACR1, MAGEA9B, MAGEA9, KCNE2, LCK, RNASE1, MYBL2, KCNQ3, ERCC3, CADM1,
ANKRD11, XPO1, EBAG9, VCAM1, PUM1, PPP2R1A, PIK3CB, SCAP, CCL5, MC4R, C3, PCCA, CBR1, DDX5, ING1, BNIP3, B3GAT1, NEDD9, NR2C2, ATRN, FUT5, CCK, OSM, MSH4, P2RY2,
ACVR1, ATIC, TSSK4, XPA, YBX2, SP3, NAMPT, BTG2, ANG, LCN2, WNT7B, ABCB4, FHL2, NRG2, BTN1A1, ITGA5, MAP1LC3B, GLUL, PROK1, E2F1, DAG1, PCSK6, B4GALT1, MGST1, SAGE1,
BBOX1, AQP1, B3GAT2, NOL3, HSF2, SFRP4, UBE2K, RPSA, NME3, VEGFD, HNRNPDL, CTAG1A, FUT7, EPHB4, ARRB2, SCTR, PASD1, NR3C2, NFIA, SDC4, NME4, MIR145, FLNA, ACRBP, POLL,
SLCO2B1, DRD2, SMARCA2, SAFB2, PRC1, DMRT3, ITGB7, RHOB, CORT, ATG5, GET4, CST6, GPAT2, CXCL14, F11R, TNFRSF10B, PIAS2, EPS8, LAMB2, ADK, SLC6A7, CYP24A1, HUNK, RLN3, AMER1,
DPM2, DAZAP1, LTB4R, TOP2B, DNAJB13, DDX21, PFKM, ST13, UTY, SDF4, RAD9A, ID3, ITGA2B, SLC39A8, XRCC4, IQGAP1, ALDH3A1, KIF23, PLCG1, LIMK1, TENM1, IL4, SLCO1B1, HSP90AB1, ASPN,
MSMB, BANF2, CDH11, PSAP, HEXA, NPPC, SNAI2, ARF1, ATP2C1, WASF3, CCNB2, TH, PRKD3, CHRM5, SCGB2A1, SGK1, CR1, MVP, SULT2B1, CRY1, NTM, ODF2, RUNX1, GZMB, LEF1,
SPAG8, PENK, BUB1, EIF4G1, SOCS2, LAMP1, NCOR2, RNF115, NTSR1, FDXR, FBLN1, KLF5, CD80, ZFX, PGAP3, OTP, TXNDC2, BIRC8, PLIN1, DGAT1, TLK1, CDC20, RUNX3, EPB41, PDGFD,
RARG, PLEKHB1, SPRY1, SPATA7, PPARD, GGT2P, NR1I2, ACSBG1, RNF4, FSTL3, KAT7, PTK2, PSG9, SMC1B, BCHE, SELENOW, KLK4, SLC30A4, MST1, H1-8, AHRR, PARD6A, FCGRT, HRH1, SPINT1,
DLL1, MAP3K20, S100A6, ATP7A, DCK, SPATA12, IGSF1, PRSS23, PARP2, HTRA1, ARF3, GPC1, NUMA1, CD99, DLEC1, PKD1, FLT4, SEPTIN5, PROS1, HAS1, SERPINE2, UBA1, OGT, CA2, BCL6,
DLC1, FOXP3, ARHGAP5, TOPBP1, HSPA5, FABP9, PDE4A, SLC30A1, NFE2L2, CUL3, ITGAM, NAT2, ARL17B, NBR2, ERCC5, GAPDHS, ZMPSTE24, RBMS1, KIFC1, TIMM13, PFN3
